Disease: Familial exudative vitreoretinopathy
Species: Homo sapiens
Database: Orphanet rare diseases and associated genes
Description: Familial exudative vitreoretinopathy (FEVR) is a rare hereditary vitreoretinal disorder characterized by abnormal or incomplete vascularization of the peripheral retina leading to variable clinical manifestations ranging from no effects to minor anomalies, or even retinal detachment with blindness.
Identifier: ORPHA:891
Parent terms: is a Genetic central nervous system and retinal vascular disease; is a Rare isolated progressive vitreoretinopathy; is a Rare genetic isolated progressive retinal vasculopathy; is a Rare central nervous system and retinal vascular disease; is a Rare isolated progressive retinal vasculopathy

Associated genes (6):
- CTNNB1 (catenin beta 1): disease-causing germline mutation(s) (loss of function), PMID:28575650
- FZD4 (frizzled class receptor 4): disease-causing germline mutation(s), PMID:20301326
- LRP5 (LDL receptor related protein 5): disease-causing germline mutation(s), PMID:20301326
- NDP (norrin cystine knot growth factor NDP): disease-causing germline mutation(s), PMID:20301506
- TSPAN12 (tetraspanin 12): disease-causing germline mutation(s), PMID:20301326
- ZNF408 (zinc finger protein 408): disease-causing germline mutation(s), PMID:23716659
